# Albumins

Organism: Homo sapiens
Source: Enrichr library PhenGenI Association 2021
Set type: genes mapped to variants associated with a trait
Resource: https://www.ncbi.nlm.nih.gov/gap/phegeni

Genes (185):
ABCC8, AHR, AJAP1, AKR1B1P1, ANKS1B, AP5M1, ARL15, ART3, ASB3, BRF1, BRINP3, BRSK2, C17orf67, C6orf52, CACNB4, CALM1, CCDC140, CCSER1, CCT6B, CERS3, CFAP53P1, CHODL, CHORDC2P, CITED4, CLEC3A,
CMYA5, CNTN6, CNTNAP2, CREB3L3, CSMD1, CTLA4, CTPS1, CYCSP14, CYP7B1, DAAM2, DAB2, DENND5A, DGKB, DNAH14, DNER, DSC3, DYNLRB2, DYSF, EFCAB11, ELL2P2, ENPEP, FAF2P1, FAM43A, FAM8A3P, FBXO33,
FBXO8, FGD5, FHIT, GAPDHP28, GCLC, GFRA2, GKN1, GLRA3, GMDS, GNAS, GPAM, GRIA4, GRID2, HSP90AB2P, HULC, IFTAP, KC6, KIF3A, KRT8P41, LCT, LINC00540, LINC00642, LINC00898, LINC01107, LINC01277,
LINC01621, LMNTD1, LOC101927286, LOC102723654, LOC285043, LOC285638, LOC339622, LOC730100, LRCH1, LRFN5, MAF, MAN2A1, MARCHF1, METTL22, MGRN1, MIR302F, MIR30D, MIR3688-2, MIR378D2, MIR4417, MIR4431, MIR6744, MIR6769A, MITF, MMRN1,
MTERF1, MTX3, MUC5B, NAA30, NANOGP3, NCKAP1L, NELL1, NIPA2P1, NOG, NPM1P33, NR2C2, NTM, NTNG2, OFCC1, OR51B5, OR51B8P, PALM2AKAP2, PDP1, PGBD4P4, PSD3, PSMA2P2, PTGFRN, PTPRN2, R3HDM2P1, RAD17P1,
RAD51B, RANBP3L, RANP6, RBM43P1, RIMKLBP2, RNA5SP156, RNA5SP181, RNA5SP279, RNA5SP73, RPL12P24, RPL17P45, RPL21P63, RPL23AP56, RPL31P43, RPL35P6, RPL39P27, RPL6P18, RPL7AP56, RPS14P7, RPS15AP27, RPS20P10, RPS27AP14, RPS6P15, RPS6P24, SBF2,
SERINC5, SERPINB8, SGPP2, SH2D4A, SH3BGRL2, SIRPD, SLC16A14P1, SLC26A9, SLC2A3, SNORD3F, SPTLC1P2, ST6GALNAC3, STXBP5-AS1, SUPT3H, SYF2P1, SYN3, TBC1D22A-AS1, THBS2, TMEM132E, TMEM97P2, TNRC18, TOLLIP, TOLLIP-DT, TWIST2, TXNP5,
UBAP2, UTRN, VIT, WDR7, XPO7, XXYLT1, YBX1P6, ZC3H11B, ZNF863P, ZPLD1
